negative regulation of autophagy
Saccharomyces cerevisiae S288C, Gene Ontology annotations

Any process that stops, prevents, or reduces the frequency, rate or extent of autophagy. Autophagy is the process in which cells digest parts of their own cytoplasm.

Identifier: GO:0010507
Parent terms: is a negative regulation of catabolic process; is a regulation of autophagy
Regulates: negatively regulates autophagy
Child terms with annotated genes: negative regulation of macroautophagy (15); negative regulation of autophagy of mitochondrion (6)
Aspect: biological process
Evidence codes: IBA biological aspect of ancestor; IEA electronic annotation; IGI genetic interaction; IMP mutant phenotype

Genes annotated directly (10):
- TMA19 (Tma19p): involved in, IMP PMID:31936125; IBA
- GTR2 (Gtr2p): involved in, IGI with GTR1 (part of cellular response to nitrogen starvation) PMID:25046117; IBA
- SPT10 (Spt10p): involved in, IMP (has input ATG8) PMID:26649943; IMP (has input ATG9) PMID:26649943; IMP (has input PHO8) PMID:26649943
- IPT1 (inositolphosphotransferase): involved in, IGI with SKN1 PMID:20030721
- GTR1 (Rag GTPase GTR1): involved in, IGI with GTR2 (part of cellular response to nitrogen starvation) PMID:25046117; IMP (part of cellular response to nitrogen starvation) PMID:25046117; IBA
- TOR2 (phosphatidylinositol kinase-related protein kinase TOR2): involved in, IGI with TOR1 (part of cellular response to nitrogen starvation) PMID:9461583; IEA
- SPT4 (transcription elongation factor SPT4): involved in, IMP PMID:31462158
- TOR1 (phosphatidylinositol kinase-related protein kinase TOR1): involved in, IGI with TOR2 (part of cellular response to nitrogen starvation) PMID:9461583; IEA
- RPH1 (Rph1p): involved in, IGI with GIS1 PMID:25660547; IMP PMID:25660547
- SKN1 (beta-glucan synthesis-associated protein SKN1): involved in, IGI with IPT1 PMID:20030721

Further genes annotated to more specific terms (14):
TAG1, PAF1, PHO85, UBP3, SIC1, KSP1, UPF3, BRE5, PHO80, AIM25, PCL5, XRN1, CTR9, PPG1
